# resistance to chemicals: decreased (sodium hydrogensulfite)

Organism: Saccharomyces cerevisiae S288C
Source: Saccharomyces Genome Database phenotype annotations

Genes whose perturbation gives this phenotype (1):
- UNG1 (uracil-DNA glycosylase): reduction of function, classical genetics PMID:3519585

Parent terms: is a resistance to chemicals: decreased
